Posterior parietal association areas
Mus musculus, Enrichr library Allen Brain Atlas

Set type: genes expressed above or below the brain average in a brain structure
Resource: http://www.brain-map.org/

Up-regulated or higher (301):
Abcb6, Abcb7, Abhd14a, Abl1, Acap1, Acrv1, Adnp2, Adrb1, Afap1l1, Akirin1, Ankrd44, Ap4s1, Arfgap3, Arhgap32, Arl16, Arl4d, Arpp19, Atpaf2, Bcl2l14, Bcor, Bpifb3, C17ORF53, C17ORF59, C1ORF64, C2ORF70,
C2ORF80, C9ORF116, C9ORF16, Camk1g, Camp, Cbr3, Ccdc18, Cckbr, Ccn1, Ccnt1, Cd3g, Cdcp2, Cdh12, Cdh19, Cdkn1a, Cer1, Cggbp1, Chmp4c, Chrm3, Cldn14, Cldn23, CLEC18B, Clrn1, Cntn3, Cpne8,
Crebbp, Crybb1, Ctnna2, Cux2, CXORF56, Cyp2r1, Cyrib, Dach2, Dact2, Dcaf1, Dcaf5, Dcbld2, Dctn6, Dennd5b, Dhh, Hrh2, Dhx8, Dkk3, Dkkl1, Dmrt2, Doc2a, Dohh, Dpy19l1, Drd3, Dtx4,
Dusp14, Dusp3, Dusp6, Dym, Dync2i1, Dyrk2, Efna5, Egln1, Egr1, Egr2, Egr3, Ephb6, Fadd, Fam76a, Fbxo41, Ferry3, Fgf6, Fgf9, Fhip1b, Fhod3, Flad1, Fpgt, Frmd6, Fst, Fzd1,
Fzd9, Gabrr1, Gadd45b, Gale, Gca, Gfra2, Gipc1, Glt8d2, Gpa33, Gpr21, Gsc2, Hdhd5, Hdx, Hecw2, Hes5, Hhipl1, Hivep3, Hkdc1, Hmgcr, Hoxb4, Hoxc12, Hoxd12, Hspa12b, Hspg2, Ier5,
Igfbp4, Igsf9b, Il17a, Il17ra, Ing2, Insm2, Jpt2, Jsrp1, Katnal1, Kcnb1, Kcnh3, Kcnq5, Khsrp, KIAA1107, KIAA1715, Kif2c, Klhl28, Large1, Ldb2, Lin54, Lingo1, Lingo2, Lipn, LOC728637, Lratd2,
Lsm6, Ltk, Luzp2, Ly6d, Mageh1, Mapk4, Med14, Mical2, Midn, Mmgt1, Mphosph6, Mras, Mrps17, Mrps34, Ms4a7, Msc, Mycbp, Myl4, Mylk3, Myo9b, Nars2, Ndufaf3, Nectin3, Nemp1, Nfix,
Nherf4, Nlk, Nmd3, Noc4l, Nol4, Npbwr1, Npnt, Nptx2, Nr2c2ap, Nr4a1, Nt5c, Opn1sw, Or14j1, Or4n5, Or9q1, Pak5, Pamr1, Pcdha12, Pcdhb4, PCDHGB3, Pdzrn3, Per1, Pgk2, Pigw, Pim3,
Pitpnm2, Pitx3, Pkn1, Pknox2, Pla2g2e, Plekha4, Polr3h, Pomgnt1, Ppid, Ppm1l, Ppme1, Prag1, Prex1, Prickle1, Prpf39, Prr3, Prrg3, Psmf1, Psmg3, Ptpn23, R3hdm2, Rab6a, Rabl2, Ralbp1, Raph1,
Rgr, Rhbdf1, Rnf214, Rpap3, Rpp25, Rrm2, Rsf1, Rundc1, Rxrg, S1pr4, Satb2, Sema3g, Septin1, Septin8, Serpinc1, Sfxn3, Sgsh, Slc13a1, Slc22a6, Slc27a5, Smpd1, Smtnl1, Snai1, Snap29, Sox8,
Spaca3, Spag5, Spam1, Spats2l, Spry2, Stard8, Stx1a, Susd4, Susd5, Sytl2, Taf1a, Tas1r1, TAS2R16, Tbc1d30, Tcof1, Tfam, Tg, Tlnrd1, Tmem132d, Tmem167, Tmem167b, Tmem198, Tmem240, Tnnc1, Tnrc18,
Tomm40, Triap1, Trib1, Tsga10ip, Ttll11, Ubtd2, Unc45a, Vipr1, Vps13a, Vti1a, Wdr54, Wnt10a, Wnt9a, Xab2, Yipf3, Zbtb16, Zbtb45, Zdhhc8, Zfp280d, Zfp281, Zfp37, Zfp451, Zfp771, ZNF205, ZNF282,
ZNF790

Down-regulated or lower (300):
A2m, Abcc6, Abcg2, Abcg8, Abhd3, Abhd4, Abhd5, Ache, Adam28, Adcy10, Agpat3, Aif1l, Ak8, Akr1d1, Aldh1l1, Aldh4a1, Aldoc, Als2, Amdhd2, Ampd3, Amy2b, Anxa2, Apool, Aqp4, Arhgap6,
Arhgef10, Arl2, Arpc2, Art5, Asb15, Atf3, Atic, Atoh1, Atp11a, Atp1a2, Baiap3, Bambi, Bcan, Bcs1l, Bicc1, Bnipl, Bpifa1, Brs3, Btbd16, C15ORF26, C1ql2, C21ORF62, Ca14, Ca2, Calb2,
Capn13, Capza1, Carhsp1, Ccdc78, Cd274, Cd44, Cd74, Cdc25c, Cdh5, Cdk18, Chst2, Ciao1, Clec1b, Cmtm5, Cmtm7, Cnpy1, Col11a1, Col5a2, Crtap, Cubn, Cxcl10, CYP2J2, Daam2, Dbi, Dcaf10,
Dcp1b, Ddc, Dgka, Dlk1, Dnajc1, Dpysl3, Drd2, Dtna, Ece2, Eddm3b, Edem1, Efcab7, Efemp1, Ehd2, Ehd4, Elmo1, Elmo3, Enox2, Entpd2, Etaa1, F2r, Fa2h, Fbxl21, Fcgrt, Fgfr1,
Foxa1, Gal, Galnt1, Gfap, Gfra1, Gjc3, Gkap1, Glo1, Glp1r, Gltp, Glud1, Gmps, Golim4, Gpn3, Gpr101, Gpr137, Gpr139, Gpr171, Gpr37, Grb10, H1f8, Hcn3, Hmga1, Hopx, Hoxb13,
Hpcal1, Hs6st2, Htr2c, Ift52, Il17rb, Inpp4b, Isoc1, Isyna1, Itga10, Itih3, Jmjd8, Kcnh8, Kcnj13, Khk, Krt28, Lamb2, Lgals8, LGALS9B, Lhfpl3, Lhx5, Lmbr1l, Lrig1, Lrsam1, Lypd3, Maged2,
Maob, Ebf3, Masp2, Mep1b, Mettl21a, Mgarp, Mmel1, Mmp9, Mmut, Mog, Mpnd, Mrps28, Mtss1, Mvk, Mylk, N4bp2, Nat1, Necab2, Nit2, Nkain4, Npc1, Nrg4, Nrp2, Nts, Nubpl,
Nup37, Oprm1, Or4c3, Os9, P2ry10, P2ry14, Pacrgl, Pag1, Pbx3, Pcsk6, Pdgfrb, Peg10, Pgm1, Phactr2, Pigp, Pigv, Pkia, Pla2g4a, Plcb3, Pld2, Plekhg2, Plekhn1, Plk3, Pofut2, Pold2,
Polr3e, Ppcs, Ppp1r27, Mbp, Prr18, Prr5l, Pmp22, Qki, Rasgrp3, Rbm4, Rec8, Ret, Rfk, Rftn1, Rhog, Rinl, Rpl12, Ryr3, S100a16, Samhd1, Scand1, Scarb1, Scpep1, Sdc4, Selenop,
Sema3d, Sema6a, Sema6d, SERPINB1, Serpinf1, Serping1, Serpinh1, Shcbp1, Slc17a6, Slc22a2, Slc25a43, Slc28a3, Slc33a1, Slc38a1, Slc39a12, Slc4a2, Slc4a4, Slc5a3, Slc6a11, Slc6a12, Slc6a9, Slc8a3, Smoc1, Sms, Smtn,
Snx20, Snx22, Sox13, Sox5, Sparc, Stab1, Stk32a, Tacr3, Tada2a, Tanc1, TAS2R7, Tbc1d4, Tbxas1, Me1, Tgfbr2, Timp3, Tlr7, Tmem171, Tmem176a, Tmem186, Tmem205, Tmem38b, Tmem63a, Tnk1, Tppp3,
Traf3ip2, Trmt11, Trpm3, Tspan33, Tspan4, Ttc39a, Txnip, Uap1l1, Ublcp1, Ufsp1, Usp54, Utp6, Vat1, Vim, Vit, Wscd1, Wtip, Zan, Zbtb20, Zcchc12, Zcchc4, Zfhx3, Zfp618, Znhit6, Zup1
